Disease: blepharospasm
Species: Xenopus laevis
Database: Alliance of Genome Resources disease annotations
Description: A focal dystonia that is characterized by the involuntary, forcible contraction of the muscles controlling eye blinks.
Identifier: DOID:529
Synonyms: blepharospasms
Parent terms: is a focal dystonia; is a eyelid disease
Child terms with annotated genes: Parkinson's disease 15 (2)
Evidence codes: IEA electronic annotation

Associated genes (2):
- drd5.L (dopamine receptor D5 L homeolog): implicated via orthology, IEA based on DRD5 (Hsa)
- drd5.S (dopamine receptor D5 S homeolog): implicated via orthology, IEA based on DRD5 (Hsa)

Further genes annotated to more specific terms (2):
- fbxo7.L (F-box protein 7 L homeolog)
- fbxo7.S (F-box protein 7 S homeolog)
